Antigen-presenting cell, Pancreas, Pancreatic Ductal Adenocarcinoma
Homo sapiens, CellMarker 2.0

Cell Ontology: CL:0000145
Papers: Identification, Validation, and Utilization of Immune Cells in Pancreatic Ductal Adenocarcinoma Based on Marker Genes. Frontiers in immunology 2021 (PMID 33986743)
Tissue: Pancreas
Condition: Pancreatic Ductal Adenocarcinoma

Marker genes (2):
- CD80 (CD80 molecule): experiment (PMID 33986743)
- CD86 (CD86 molecule): experiment (PMID 33986743)
